# lipid biosynthetic process

Organism: Nakaseomyces glabratus CBS 138
Source: Gene Ontology annotations
Aspect: biological process
Evidence codes: IEA electronic annotation

The chemical reactions and pathways resulting in the formation of lipids, compounds soluble in an organic solvent but not, or sparingly, in an aqueous solvent.

Genes annotated directly (2):
- ERG25 (methylsterol monooxygenase): acts upstream of or within, IEA
- SCS7 (fatty acid alpha-hydroxylase): acts upstream of or within, IEA

Further genes annotated to more specific terms (56):
CAGL0F03597g, ROX1, CAGL0J02970g, PBN1, ERG9, CAGL0C03630g, CAGL0I10923g, CAGL0B02233g, HMG1, CAGL0E06138g, CAGL0F03861g, CAGL0K09570g, CAGL0J10868g, CAGL0J06226g, VPS34, SUR2, CAGL0M05621g, CAGL0L10780g, CAGL0J04664g, CAGL0L00979g, ACP1, CAGL0D00528g, ERG7, IFA38, PGS1,
ERG1, FEN1, CAGL0C03069g, CAGL0I08745g, SUR4, ERG6, CAGL0I03784g, GRE2(B), CAGL0J00319g, CAGL0L03135g, ERG3, CAGL0J06952g, ERG11, INO1, CAGL0G01925g, ERG26, UPC2A, CAGL0G03861g, ERG13, ERG4, CAGL0C04257g, CAGL0I03894g, GPI14, ERG24, CAGL0H01089g,
CAGL0H05269g, CAGL0B04015g, SLC1, CAGL0G03157g, CAGL0L13068g, DAP1

Identifier: GO:0008610
Synonyms: lipid anabolism; lipid biosynthesis; lipid formation; lipid synthesis; lipogenesis
Parent terms: is a lipid metabolic process; is a biosynthetic process
Child terms with annotated genes: fatty acid biosynthetic process (8); steroid biosynthetic process (14); isoprenoid biosynthetic process (8); phospholipid biosynthetic process (26); glycolipid biosynthetic process (6); sphingolipid biosynthetic process (5); glycerolipid biosynthetic process (16)
